Therapeutic Target Database, successful target

Drugs by highest clinical status
Approved: Idoxuridine (binder)


Target: Virus Deoxyribonucleic acid (Viru DNA)
